# Tocainide Action Pathway

Organism: Rattus norvegicus
Source: SMPDB, Enrichment Map gene sets
Note: members projected from human orthologs

Genes (39):
- Abcc8 (ATP binding cassette subfamily C member 8)
- Abcc9 (ATP binding cassette subfamily C member 9)
- Adrb1 (adrenoceptor beta 1)
- Atp1a1 (ATPase Na+/K+ transporting subunit alpha 1)
- Atp1a2 (ATPase Na+/K+ transporting subunit alpha 2)
- Atp1a3 (ATPase Na+/K+ transporting subunit alpha 3)
- Atp1a4 (ATPase Na+/K+ transporting subunit alpha 4)
- Atp1b1 (ATPase Na+/K+ transporting subunit beta 1)
- Atp1b2 (ATPase Na+/K+ transporting subunit beta 2)
- Atp1b3 (ATPase Na+/K+ transporting subunit beta 3)
- Atp2a2 (ATPase sarcoplasmic/endoplasmic reticulum Ca2+ transporting 2)
- Cacna1c (calcium voltage-gated channel subunit alpha1 C)
- Cacna1g (calcium voltage-gated channel subunit alpha1 G)
- Cacna1h (calcium voltage-gated channel subunit alpha1 H)
- Cacna2d2 (calcium voltage-gated channel auxiliary subunit alpha2delta 2)
- Cacnb1 (calcium voltage-gated channel auxiliary subunit beta 1)
- Chrm2 (cholinergic receptor, muscarinic 2)
- Dlg1 (discs large MAGUK scaffold protein 1)
- Fxyd2 (FXYD domain-containing ion transport regulator 2)
- Hcn4 (hyperpolarization activated cyclic nucleotide-gated potassium channel 4)
- Kcna5 (potassium voltage-gated channel subfamily A member 5)
- Kcnd3 (potassium voltage-gated channel subfamily D member 3)
- Kcne1 (potassium voltage-gated channel subfamily E regulatory subunit 1)
- Kcne2 (potassium voltage-gated channel subfamily E regulatory subunit 2)
- Kcnh2 (potassium voltage-gated channel subfamily H member 2)
- Kcnj11 (potassium inwardly-rectifying channel, subfamily J, member 11)
- Kcnj2 (potassium inwardly-rectifying channel, subfamily J, member 2)
- Kcnj3 (potassium inwardly-rectifying channel, subfamily J, member 3)
- Kcnj4 (potassium inwardly-rectifying channel, subfamily J, member 4)
- Kcnj5 (potassium inwardly-rectifying channel, subfamily J, member 5)
- Kcnj8 (potassium inwardly-rectifying channel, subfamily J, member 8)
- Kcnk1 (potassium two pore domain channel subfamily K member 1)
- Kcnq1 (potassium voltage-gated channel subfamily Q member 1)
- Prkaca (protein kinase cAMP-activated catalytic subunit alpha)
- Scn5a (sodium voltage-gated channel alpha subunit 5)
- Slc8a1 (solute carrier family 8 member A1)
- Snta1 (syntrophin, alpha 1)
- Sntb1 (syntrophin, beta 1)
- Tpm2 (tropomyosin 2)

Identifier: SMP0000330
